immunodeficiency 28
Homo sapiens, Rat Genome Database disease ontology annotations

A primary immunodeficiency disease characterized by increased susceptibility to mycobacterial disease, high levels of IFNG in the plasma, and absence of cellular response to IFNG that has material basis in homozygous or compound heterozygous mutation in the IFNGR2 gene on chromosome 21q22.11.

Identifier: DOID:0111995
Synonyms: IFNGR2 deficiency; IMD28; immunodeficiency 28, mycobacteriosis; immunodeficiency 28, mycobacteriosis, autosomal recessive; Mendelian susceptibility to mycobacterial diseases due to complete IFNgammaR2 deficiency; Mendelian susceptibility to mycobacterial diseases due to complete interferon gamma receptor 2 deficiency
Parent terms: is a autosomal recessive disease; is a primary immunodeficiency disease
Evidence codes: IAGP association of genotype and phenotype

Genes annotated directly (1):
- IFNGR2 (interferon gamma receptor 2): IAGP from ClinVar; IAGP from OMIM; IAGP from ClinVar PMID:16690980; 3 more
